rno-miR-6333
Rattus norvegicus, miRDB v6.0

Method: targets predicted by MirTarget, scored from 50 to 100; a score above 80 is most likely real

Predicted targets, score 80 to 90 (30):
Smokl3, Cdk12, Sord, Lratd1, Cmtr2, Slc25a22, Col6a2, Actr1a, Slc31a2, Nlrx1, Tmem266, Pou4f2, Thrb, Kank2, Qrich1, Map2k3, Adpgk, Zc3h13, Pttg1ip, Mon2, Brpf1, Ergic3, Plekhm1, Smap2, Rab34,
Abr, Nat8l, Abi1, Clic5, Igf2bp2

Predicted targets, score 90 to 100 (6):
Vcan Tgif2 Nedd9 Kprp Pdpn Fosl1

Transcript models since retired from RefSeq, score 80 or more (2):
- NM_001108182
- NM_001108185
